CH-5132799
Homo sapiens, Probes & Drugs

Targets (10):
- MTOR (mechanistic target of rapamycin kinase): inhibitor; biochemical pActivity 5.8
- PIK3C2B (phosphatidylinositol-4-phosphate 3-kinase catalytic subunit type 2 beta): biochemical pActivity 5.28
- PIK3CA (phosphatidylinositol-4,5-bisphosphate 3-kinase catalytic subunit alpha): inhibitor; biochemical pActivity 7.85
- PIK3CB (phosphatidylinositol-4,5-bisphosphate 3-kinase catalytic subunit beta): inhibitor; biochemical pActivity 6.92
- PIK3CD (phosphatidylinositol-4,5-bisphosphate 3-kinase catalytic subunit delta): inhibitor; biochemical pActivity 6.3
- PIK3CG (phosphatidylinositol-4,5-bisphosphate 3-kinase catalytic subunit gamma): inhibitor, modulator; biochemical pActivity 7.44
- PIK3R1 (phosphoinositide-3-kinase regulatory subunit 1): inhibitor; drug target
- PIK3R2 (phosphoinositide-3-kinase regulatory subunit 2): inhibitor; drug target
- PIK3R3 (phosphoinositide-3-kinase regulatory subunit 3): inhibitor; drug target
- PIK3R5 (phosphoinositide-3-kinase regulatory subunit 5): inhibitor; drug target
